# nucleotide-binding oligomerization domain containing 2 signaling pathway

Organism: Homo sapiens
Source: miEAA, miRPathDB GO Biological process mature

microRNAs (3):
- hsa-miR-146a-5p
- hsa-miR-146b-5p
- hsa-miR-96-5p
